Pathway: superpathway of ergosterol biosynthesis
Species: Saccharomyces cerevisiae
Database: YeastCyc, ConsensusPathDB

Genes (22):
MVD1, ERG3, ERG2, HMG2, ERG20, ERG4, ERG12, ERG7, ERG13, ERG25, ERG10, HMG1, IDI1, ERG24, ERG9, ERG26, ERG8, ERG27, ERG5, ERG6, ERG1, ERG11
